Fever
Homo sapiens, Enrichr library DisGeNET

Set type: genes associated with a disease
Resource: https://www.disgenet.org

Genes (172):
ABL1, ADA, ADA2, ADAMTS13, AK2, ALPL, APOBEC3A, APOBEC3G, AQP2, ASPG, ATM, ATP1A2, AVP, AVPR2, BCL10, BCL2, BCL6, BCR, BIRC3, BLNK, BTK, BTNL2, C4A, CACNA1A, CASQ1,
CCK, CCL2, CCND1, CCR1, CD27, CD40LG, CD79A, CD79B, CHD7, COL11A2, COL1A1, CRH, CSF3, CTLA4, CXCL8, CYBA, CYBB, CYP21A2, DCLRE1C, DDB2, DST, EDA, ELANE, ERAP1, ERCC2,
ERCC3, ERCC4, ERCC5, F5, FAS, FBN2, FBP1, FGFR1, FOXP1, FSHB, GAA, GATA2, GPR35, HBB, HDGFL2, HLA-B, HLA-DPB1, HLA-DRB1, HMBS, HMGB1, HMGCL, HSF1, HTR1A, HTR2A, HTRA1,
HTRA2, ICAM2, IFNA2, IFNG, IGH, IGHM, IGLL1, IKZF1, IL10, IL12A, IL12A-AS1, IL12B, IL1A, IL1B, IL1RN, IL2, IL23R, IL2RG, IL36RN, IL6, IL6R, IL7R, IRF8, ITGB3, JAK2,
KCNA3, KCNJ1, KCNQ2, KLRC4, LACC1, LBR, LIG4, LPIN1, LPIN2, LRRC8A, LYST, MALT1, MEFV, MIF, MLX, MST1, MVK, MYH3, NBAS, NCF1, NCF2, NCF4, NFE2L2, NGLY1, NLRC4,
NLRP12, NLRP3, NME1, NOD2, NOS1, NOTCH3, PARP1, PIK3R1, POMC, PRL, PRNP, PRSS1, PRTN3, PSTPIP1, PTGES, PTGS2, PTPN22, RAG1, RAG2, RMRP, RUNX1, RYR1, SLC11A1, SLC12A1, SLC19A3,
SLC29A3, SOD2, SPINK1, STAT3, STAT4, STING1, STX11, TCF3, TCF4, THBS1, TLR4, TNF, TNFRSF1A, TPH2, TREX1, TRPV1, UBAC2, UNC13D, WAS, WIPF1, XPA, XPC
